Phenotype: backward point velocity decreased
Species: Caenorhabditis elegans
Database: WormBase phenotype annotations
Description: Animals exhibit decreased velocity of backward translocation of any point along the animal's track from that observed for control animals.
Identifier: WBPhenotype:0002324
Parent terms: is a backward point velocity variant

Genes whose perturbation gives this phenotype (88):
- egl-14: (allele) WBPaper00043908
- egl-13 (HMG box domain-containing protein;Transcription factor egl-13): (allele) WBPaper00043908
- dop-4 (Dopamine receptor 4): (allele) WBPaper00043908
- C01G10.20: (allele) WBPaper00043908
- unc-8 (Degenerin unc-8): (allele) WBPaper00043908
- rab-3 (Ras-related protein Rab-3): (allele) WBPaper00043908
- unc-116 (Kinesin heavy chain): (allele) WBPaper00043908
- egl-37: (allele) WBPaper00043908
- ins-4 (putative insulin-like peptide beta-type 1): (allele) WBPaper00043908
- asic-1 (Degenerin-like protein asic-1): (allele) WBPaper00043908
- unc-80 (Protein unc-80): (allele) WBPaper00043908
- unc-31 (Calcium-dependent secretion activator): (allele) WBPaper00043908
- C25D7.19: (allele) WBPaper00043908
- 21ur-8078 (ncRNA): (allele) WBPaper00043908
- snf-5 (Sodium-dependent transporter snf-5): (allele) WBPaper00043908
- egl-6 (G-protein coupled receptors family 1 profile domain-containing protein): (allele) WBPaper00043908
- acr-7 (Acetylcholine receptor subunit alpha-type acr-7): (allele) WBPaper00043908
- egl-31: (allele) WBPaper00043908
- 21ur-14100 (ncRNA): (allele) WBPaper00043908
- egl-17 (uncharacterized protein): (allele) WBPaper00043908
- 21ur-5158 (ncRNA): (allele) WBPaper00043908
- jnk-1 (Stress-activated protein kinase jnk-1): (allele) WBPaper00043908
- npr-9 (Galanin-like G-protein coupled receptor npr-9): (allele) WBPaper00043908
- egl-10 (Regulator of G-protein signaling egl-10): (allele) WBPaper00043908
- sng-1 (Synaptogyrin homolog 1): (allele) WBPaper00043908
- nca-2 (Ion transport domain-containing protein): (allele) WBPaper00043908
- egl-47 (putative G-protein coupled receptor egl-47): (allele) WBPaper00043908
- unc-101 (AP-1 complex subunit mu-1-I;MHD domain-containing protein): (allele) WBPaper00043908
- 21ur-4646 (ncRNA): (allele) WBPaper00043908
- unc-55 (Nuclear hormone receptor unc-55): (allele) WBPaper00043908
- gpa-2 (Guanine nucleotide-binding protein alpha-2 subunit): (allele) WBPaper00043908
- gon-2 (LSDAT_euk domain-containing protein;Transient receptor potential channel): (allele) WBPaper00043908
- egl-11: (allele) WBPaper00043908
- unc-60 (Actin-depolymerizing factor 2): (allele) WBPaper00043908
- egl-15 (Myoblast growth factor receptor egl-15;receptor protein-tyrosine kinase): (allele) WBPaper00043908
- egl-8 (1-phosphatidylinositol 4,5-bisphosphate phosphodiesterase;1-phosphatidylinositol 4,5-bisphosphate phosphodiesterase beta egl-8;Phosphoinositide phospholipase C): (allele) WBPaper00043908
- unc-68 (Ryanodine receptor): (allele) WBPaper00043908
- egl-23 (Potassium channel domain-containing protein): (allele) WBPaper00043908
- npr-20 (Thyrotropin-releasing hormone receptor): (allele) WBPaper00043908
- sma-3 (Dwarfin sma-3): (allele) WBPaper00043908
- C38D9.2 (RING-type domain-containing protein): (allele) WBPaper00043908
- nlp-1 (Neuropeptide-like protein 1): (allele) WBPaper00043908
- 21ur-4260 (ncRNA): (allele) WBPaper00043908
- egl-24: (allele) WBPaper00043908
- acd-5 (DEgenerin Like): (allele) WBPaper00043908
- ins-25 (INSulin related): (allele) WBPaper00043908
- gly-2 (Alpha-1,6-mannosylglycoprotein 6-beta-N-acetylglucosaminyltransferase): (allele) WBPaper00043908
- sma-2 (Dwarfin sma-2;MH2 domain-containing protein): (allele) WBPaper00043908
- egl-49: (allele) WBPaper00043908
- ins-27 (INSulin related): (allele) WBPaper00043908
- egl-50: (allele) WBPaper00043908
- unc-77 (Sodium leak channel NALCN): (allele) WBPaper00043908
- unc-86 (Transcription factor unc-86): (allele) WBPaper00043908
- flp-1 (SQPNFLRF-amide): (allele) WBPaper00043908
- npr-12 (G-protein coupled receptors family 1 profile domain-containing protein): (allele) WBPaper00043908
- unc-76 (MitMem_reg domain-containing protein;UNC-76): (allele) WBPaper00043908
- unc-69 (Short coiled-coil protein;Short coiled-coil protein homolog): (allele) WBPaper00043908
- dpy-20 (Protein dumpy-20): (allele) WBPaper00043908
- ins-3 (putative insulin-like peptide beta-type 3): (allele) WBPaper00043908
- egl-7: (allele) WBPaper00043908
- pkc-1 (Protein kinase C;Protein kinase C-like 1B): (allele) WBPaper00043908
- 21ur-2262 (ncRNA): (allele) WBPaper00043908
- T14B1.1 (DUF4116 domain-containing protein): (allele) WBPaper00043908
- unc-103 (Cyclic nucleotide-binding domain-containing protein;Potassium voltage-gated channel unc-103): (allele) WBPaper00043908
- ins-18 (INSulin related): (allele) WBPaper00043908
- unc-1 (Band 7 domain-containing protein;Protein unc-1): (allele) WBPaper00043908
- unc-98 (Zinc finger protein unc-98): (allele) WBPaper00043908
- flp-13 (SPSAVPLIRF-amide): (allele) WBPaper00043908
- unc-14 (RUN domain-containing protein): (allele) WBPaper00043908
- F53F10.9: (allele) WBPaper00043908
- unc-30 (Homeobox domain-containing protein;Homeobox protein unc-30): (allele) WBPaper00043908
- F54E4.4 (ShKT domain-containing protein): (allele) WBPaper00043908
- egl-5 (Homeobox protein egl-5): (allele) WBPaper00043908
- egg-5 (Inactive protein-tyrosine phosphatase egg-5): (allele) WBPaper00043908
- acc-4 (Acetylcholine-gated ion channel acc-4;Ligand-Gated ion Channel): (allele) WBPaper00043908
- mec-10 (Degenerin mec-10): (allele) WBPaper00043908
- npr-10 (G-protein coupled receptors family 1 profile domain-containing protein): (allele) WBPaper00043908
- egl-1 (Programmed cell death activator egl-1): (allele) WBPaper00043908
- hcf-1 (Host cell factor homolog hcf-1): (allele) WBPaper00043908
- unc-79 (Uncoordinated protein 79): (allele) WBPaper00043908
- unc-44 (AO66 ankyrin;Ankyrin-2;Trans-sialidase;UNC-44;ZU5 domain-containing protein): (allele) WBPaper00043908
- gar-2 (G-protein coupled receptors family 1 profile domain-containing protein;Muscarinic acetylcholine receptor gar-2): (allele) WBPaper00043908
- 21ur-7268 (ncRNA): (allele) WBPaper00043908
- unc-108 (Ras-related protein Rab-2): (allele) WBPaper00043908
- unc-89 (Muscle M-line assembly protein unc-89): (allele) WBPaper00043908
- mod-5 (Transporter): (allele) WBPaper00043908
- ins-2 (putative insulin-like peptide beta-type 2): (allele) WBPaper00043908
- unc-122 (Olfactomedin-like domain-containing protein): (allele) WBPaper00043908
